microRNA set: positive regulation of mesoderm development
Species: Homo sapiens
Database: miEAA, miRPathDB GO Biological process mature

microRNAs (3):
- hsa-miR-132-3p
- hsa-miR-145-5p
- hsa-miR-181a-5p
